microRNA set: GO0042165 neurotransmitter binding
Species: Rattus norvegicus
Database: miEAA, miRWalk GO mature

microRNAs (1):
- rno-miR-132-3p
